Set: exocrine cell
Species: Danio rerio
Database: FishEnrichr library Phenotype GeneRIF Predicted zscore
Set type: genes predicted for the term from their co-expression with genes already linked to it

Genes (82):
agt ajuba aldh1a2 aldh8a1 angptl6 anxa4 apoc1 aqp8a.1 ar bmp2a cat cav1 cd36 cdh5 cdo1 cisha cldn15lb cobl creb3l2 cxadr cyp27b1 cyp3a65 dhh dhrs9 dio1
dio2 dlc eepd1 ehd1b enc3 ephb4b erbb3b esr2a esr2b f10 fgf19 flii flt1 fn1b foxa2 foxa3 furina gamt gas6 gcgra gpx4a hamp heg1 hsd17b4 igf1
igf2b ihha kdr kdrl kif17 leg1.2 lrp5 met myo1b myo1cb myo5b notch1b onecutl osbpl2b pllp plxnb2a.1 rbp4 rdh1 rhoua sdc2 sele shbg slc26a2 slc2a2 slco1d1
soat2 spns2 st3gal7 tm4sf4 tm4sf5 trpv4 ttpa
